# PD189893

Organism: Homo sapiens
Source: Probes & Drugs

Targets (6):
- SCN5A (sodium voltage-gated channel alpha subunit 5): biochemical pActivity 4.53; cellular pActivity 4.53
- CYP3A4 (cytochrome P450 family 3 subfamily A member 4): biochemical pActivity 6.37
- CYP2C9 (cytochrome P450 family 2 subfamily C member 9): biochemical pActivity 6.58
- SCN9A (sodium voltage-gated channel alpha subunit 9): biochemical pActivity 8.56; cellular pActivity 8.52
- SCN1B (sodium voltage-gated channel beta subunit 1): cellular pActivity 4.12
- SCN2B (sodium voltage-gated channel beta subunit 2): cellular pActivity 4.12
